Organism: Mus musculus
Source: ChIP-Atlas target genes
Method: ChIP-seq peaks within 1 kb of the transcription start site, averaged over public experiments; at most 1,000 genes are listed

Genes ranked by mean peak score (739):
BC004004, Gypa, Eid2b, Hlcs, Arid5b, Ppp1r10, Clec16a, Srsf3, Serbp1, Slx4ip, Phf12, Mkks, Hexim2, Gtf2a1, Dync2i2, Ywhae, Zfp618, Tnrc6b, Sp1, Or8g54, Dynlt1f, Dynlt1c, Srcap, Mmadhc, Snw1,
Spg11, Kdm5a, Pnisr, Tmem144, Hnrnpa2b1, Cbx3, Eif4b, Coq7, Zc3h4, Gpr19, Zc3h6, Kansl2, Dynlt1b, Raver1, Ppp1r8, Zfp146, Srp19, Rsrc2, Kntc1, Zfp869, Trmo, Vps26c, Ssb, Zfp524, Fiz1,
Timm21, Fbxo15, Cltc, Tnks2, Fnbp4, Khdrbs1, Trappc10, Cdk2ap1, Nfyc, Mdc1, Tma7, Narf, Ccdc51, Hnrnpul1, Supt20, Csde1, Xrcc5, Sox4, Smtnl2, Esrrg, Atp5mc2, Cacybp, Ubap2l, Oasl1, Ltap1,
Slc6a6, Pnrc2, Haus1, Atp5f1a, Fa2h, E2f3, Gabpb2, Eef1akmt2, Zfp143, Trappc2b, Srek1, Birc2, Zfp445, Gnl3l, Ubqln4, Sphk2, Septin2, Rpl18, Lamtor2, Hdlbp, Cradd, Dpf2, Zfp868, Tgfbrap1, Snrpa,
Rpl35a, Iqcg, BC024978, AI597479, Rere, Phf5a, Aco2, Rdm1, Cbx5, Ilf2, Snrnp35, Ddx5, Rnps1, Slc35a5, Mnt, Atg3, Zwilch, Zfp423, Trmt10a, Rpl4, Mttp, Pcbp1, Tyw2, Trim23, Trappc13,
Shld3, Morf4l2, Psmd7, Hnrnpa1, Mettl25, Ccdc59, Slc66a2, Kdm5c, Chd3, Maz, Cbx4, Zfp433, Gm32687, Ttc32, Rps7, Ppp2r1a, Rbm39, Mrpl54, Rrm1, Septin7, Rpl3, Cops7a, Hoxa9, Zfp882, Gid4,
Eif3e, Kmt2d, Kif20a, H3f3a, Brd8, Usp11, Tmem186, Pmm2, Tpgs1, Nsun3, Nop58, Smarca2, Ric8b, Gk5, Zfp180, Caprin1, Tyw3, Cryz, Scfd1, Nsf, Topors, Thra, Tzmp1, Rmi1, Immt,
Hnrnpk, 9430015G10Rik, Tbrg4, Prorp, Mettl16, Hspg2, Ufc1, Tnrc6a, Naca, Kat5, Atp6v0a1, Gpx8, Alkbh5, Utp3, Tmem39a, Ppp2r5c, Luc7l, Cnot3, Bscl2, Kdm3a, Atp5mf, Zfp36l1, Ing4, Hspa9, Fbxl19,
Dnajb12, Ubald1, Mtf2, Adnp, Tcf3, Rpl21, Ctnnd1, H4f16, Csrp2, Ccar1, Arl5a, Man2c1, Ilf3, Gtf3c6, Ist1, Epc1, Supt5, Zfp207, Atp5f1b, Usp21, Pdcl, Gpr137, Bad, Zfp119a, Raf1,
Itm2a, Wdr77, Rpl27a, Nol6, Cln3, Atp5pb, Ap1g1, Spred1, Rab30, Npm1, Naa50, Atp6v1a, Rpl23a, Rhbdd3, Ewsr1, Dynlt1a, Atp5f1e, Zfp760, Slirp, Slc3a2, Scrn3, Ppp4r3b, Ociad1, Nrp, Hemk2,
Gosr1, Cirsr, Alkbh1, Srsf1, Pemt, Cstf2t, Asf1a, Sf3b3, Polr3b, Mtg1, Cog4, Smc4, Ift80, Cpsf6, Anapc1, Rps28, Ndufa7, Mtf1, Lyrm7, Cox18, Gtpbp10, Gtf3c5, Setdb1, Atg16l1, Tmem80,
Mrpl52, Deaf1, Metap1d, Dnlz, Tia1, Rapgef6, Dhps, Agk, Zzef1, Zfp37, Urm1, Rbl1, Cyb5d2, Ap1ar, Zfp574, Taf6, Rmnd1, Mageb3, Ctdspl2, Copz1, Cnpy4, Dcph1, Spryd4, Selenof, Nfe2l1,
Hs2st1, Gtf2h3, Eif2b1, Tceanc, Pvr, Pabpc4, Prmt5, Pradc1, Nhlrc2, Ndufs2, Drc8, Dclre1a, Cct7, Nufip2, Cct8, Actr8, Zbtb8os, Rchy1, Rbbp4, Nme1, Mrc2, Hspa8, Ankrd37, Tbcb, Scpep1,
Rnf44, Polr2i, Arhgap11a, Zfp689, Zfp512, Psma1, Lyrm4, Fars2, Dph6, Asmt, Tceal8, Poc1a, Pbld2, Hnrnph3, Tyw5, Pmf1, Maip1, Hoxd3, Cstf1, Aurka, Acad9, Vps52, Rps3, Rps18, Pafah1b1,
Fam117b, Cat, AW551984, Mcm7, Jun, Cfap97, Ap4m1, Ahi1, Smpd1, Shld1, Napepld, Morf4l1, Lrrc61, Hcfc1, Gfpt1, Cipc, Ptma, Zzz3, Nudt15, Cct2, Sec24c, Mboat2, Dpagt1, Armc8, Tra2a,
Rab5a, Mcm5, Lzts2, Tarbp2, Rbm25, Phb2, Ltv1, Hsd17b7, Emg1, Dnm1, Ybx1, Slc9a1, Msmo1, Fmc1, Ddx42, Ccdc47, Bptf, Son, Phpt1, Gart, Eef1ece2, Eef1akmt4, Alg3, 2410002F23Rik, Vps35l,
Snrpc, Eif4g2, Zfp113, Yars1, S100pbp, Pole4, P4hb, Dynlt2a2, Dynlt2a3, Galk2, Ech1, Cwc22, Chchd2, Ermardl2, Tubgcp5, Srsf10, Hnrnpa3, Gabpa, Atp5pf, Cdk13, Zhx2, Ptcd2, Necap1, Mrps27, Taf2,
Nras, Hyal2, Coq9, Ciapin1, Rita1, Phf8, Gtf2i, Ddx54, Cd2bp2, Zfp40, Spa17, Siae, Mrpl12, Mettl14, Zfp961, Rpl36, Mrps10, Med31, Kctd5, Kat8, Esyt2, Akt2, 4930563E22Rik, Rbm5, Pym1,
Nudcd2, Mrps28, Hmmr, Edc3, Dtymk, Rpl13a, Dyrk1b, Sdhb, Rpl6, Rft1, Mrnip, AW209491, Slc25a11, Rnf167, Plpbp, Ogfr, Ndufs7, Gprasp1, Eif5, Armcx5, 1110004F10Rik, Tmed10, Sf3b2, Kbtbd2, Hagh,
Gtf2h2, Fahd1, Cox8a, Cdk12, Usp38, Thg1l, Rrp15, Naa35, Gtf2b, Fam162a, Ctnna3, Cct5, Mix23, Atpsckmt, Tango6, Nsfl1c, Mpdu1, Mbd3, 2610008E11Rik, Spag7, Osbp, Kdg4, Magohb, Ippk, Eif4e,
Cwf19l1, Ctc1, Ankrd17, Zc3h11a, Zbed6, Tspan4, Ranbp2, Ddx39b, Cox20, Trip12, Srsf5, Fbxo36, Edrf1, Angel2, Ssbp1, Rpl11, Rbbp5, Polq, Phykpl, Nsun6, Gatb, Cpped1, Arl5b, Zfp266, Tcf4,
Rpl27, Ppih, Pop7, Ostc, Nfkbil1, Fam227b, Eef2, Dtwd1, Atp6v1g2, Zfp68, Zfp560, Vps29, Rad9b, Ndc80, Zfp827, Hnrnpa0, Cep95, Akap8, Arln, Rpl37, Rbm48, Psmg1, Pex1, Nek4, Clk1,
Bcdin3d, Atf7ip, Atf6, Zfp933, Zfp2, Uri1, H4c14, G3bp2, Eif2s3x, Ska2, Prr11, Prkrip1, Pramel12, Nuf2, Mrpl1, Mex3a, Ercc4, Ufl1, Taf4, Syncrip, Selenoh, Sart3, Prr14, Iscu, Faf2,
Thumpd2, Zfp362, Yme1l1, Wdr36, Srpk2, Rab3gap1, Mastl, Eif3d, Actb, Wdr75, Unk, Txnl4b, Tmem209, Ssmem1, Dhx38, Cr1l, Cops2, Cdk5rap2, Zfp871, Ttc23, Slc39a13, Pttg1, Htra2, Sec23b, Rprd2,
Plcxd2, Obi1, Itgb1, Rpl24, Hnrnpm, Flrt3, Ccnt2, Tmem68, Tgs1, Telo2, Mtbp, Mrpl13, Micu3, Dbi, Ankfy1, Acp2, 3110009E18Rik, Rps29, Rnf185, Ncstn, Copa, Casc3, Akr1a1, Tmx2, Nsa2,
Nnt, Nfatc4, Med19, Gfm2, Pgam1, N4bp2l2, Ankrd40, Tex14, Srsf7, Rad51c, Ppp1r15b, Cnpy2, Cdk7, Tm9sf4, Tbrg1, Rps23, Nbdy, Ipo7, Calm2, Atp5mg, Zfp810, Phf7, Nop53, Kmt2e, Bap1,
Atxn7l1, Stt3a, Ino80e, Hirip3, Camk2d, Zfp61, Rsbn1, Hspa4, Akap1, Mex3c, Hspa14, Cdnf, Ubqln2, Txndc12, Trim8, Trap1, Stam, Sfswap, Rpf2, Psmb1, Cdc45, Btf3l4, Antxr2, Zfp809, Zfp39,
Cox7c, Cnot6, Ythdf3, Ubr1, Tepsin, Rps5, Rps27a, Rnpc3, Ndufaf8, Clhc1, Asb7, Reep3, Exd2, Trmt10c, Rgl2, Rbm3, H2-DMa, Brd2, Jtb, 4930453N24Rik, Rfx3, Gnpat, Cep72, Fsaf1, Nfkbiz,
Myl6, Irs1, Ints3, Dbnl, Cep250, Usp1, Cox10, Fcf1, Ddx1, Arel1, Ngdn, Mettl8, Dcaf17, Cdkal1, Prpf38b, Krtap6-7, Ptbp1, Mybbp1a, Mif, Gm7072, Bloc1s5, Trip11, Snrpg, Mvd, Polr1has,
Polr1h, Zfp945, Polr3d, Nup35, Gadd45g, C030006K11Rik, Lsg1, Ezh2, Ogt, Prpf4, Cdc26, Tomm40l, Apoa2, Alad

Factor: Sall1 (spalt like transcription factor 1)
